Organism: Homo sapiens
Source: miEAA, miRPathDB GO Biological process mature

microRNAs (1):
- hsa-miR-215-5p

microRNA set: positive regulation of sister chromatid cohesion
